abnormal mitotic anaphase progression
Schizosaccharomyces pombe, PomBase single-locus phenotype annotations

A cellular process phenotype in which progression through mitotic anaphase is abnormal.

Identifier: FYPO:0000616
Synonyms: abnormal anaphase progression during mitotic cell cycle; abnormal mitotic anaphase progression during vegetative growth; abnormal mitotic cell cycle progression in anaphase
Parent terms: is a abnormal mitotic M phase progression
Child terms with annotated genes: increased duration of mitotic anaphase (16); decreased duration of mitotic anaphase B (2)

Genes whose perturbation gives this phenotype (3):
- cut8 (nuclear proteasome tethering factor Cut8): cut8-563 (amino_acid_mutation, Not assayed or wild type, microscopy) PMID:8065367
- scn2 (tRNA-Ala): scn2-7 (nucleotide_mutation, Not assayed or wild type, microscopy) PMID:7798319; scn2-7 (nucleotide_mutation, Not assayed or wild type, microscopy) PMID:15126629
- scn1 (tRNA-Ala): scn1-17 (nucleotide_mutation, Not assayed or wild type, microscopy) PMID:7798319; scn1-17 (nucleotide_mutation, Not assayed or wild type, microscopy) PMID:15126629

Further genes annotated to more specific terms (16):
- atb2 (tubulin alpha 2)
- cbf11 (DNA-binding transcription factor, CBF1/Su(H)/LAG-1 family Cbf11)
- cid12 (poly(A) polymerase Cid12)
- clp1 (Cdc14 family protein phosphatase Clp1)
- csi1 (protein Csi1)
- dhc1 (dynein heavy chain, minus-end directed microtubule motor Dhc1)
- dis1 (TOG/XMAP215 microtubule plus end tracking polymerase Dis1)
- dlc1 (dynein light chain Dlc1)
- dnt1 (nucleolar protein Dnt1)
- hcn1 (anaphase-promoting complex TPR lobe accessory factor subunit Hcn1/Apc12)
- klp5 (kinesin-8 family plus-end directed microtubule motor Klp5)
- klp8 (kinesin-like protein Klp8)
- klp9 (kinesin-6 family microtubule motor protein Klp9)
- mal3 (microtubule-binding protein Mal3)
- ndc80 (protein Ndc80)
- wee1 (protein kinase Wee1)
